Organism: Rattus norvegicus
Source: miEAA, miRWalk GO mature

microRNAs (1):
rno-miR-31a-5p

microRNA set: GO0021520 spinal cord motor neuron cell fate specification
